Organism: Homo sapiens
Source: miEAA, GO Annotations indirect mature

microRNAs (52):
- hsa-miR-1275
- hsa-miR-1307-3p
- hsa-miR-1343-5p
- hsa-miR-149-3p
- hsa-miR-181d-3p
- hsa-miR-1908-5p
- hsa-miR-212-5p
- hsa-miR-3144-5p
- hsa-miR-3189-3p
- hsa-miR-326
- hsa-miR-330-5p
- hsa-miR-3616-3p
- hsa-miR-3960
- hsa-miR-4300
- hsa-miR-4467
- hsa-miR-4525
- hsa-miR-4655-5p
- hsa-miR-4665-5p
- hsa-miR-4667-5p
- hsa-miR-4680-5p
- hsa-miR-4700-5p
- hsa-miR-4706
- hsa-miR-4723-5p
- hsa-miR-4728-5p
- hsa-miR-4730
- hsa-miR-4749-5p
- hsa-miR-5008-5p
- hsa-miR-5010-5p
- hsa-miR-514a-5p
- hsa-miR-5591-5p
- hsa-miR-5698
- hsa-miR-625-5p
- hsa-miR-637
- hsa-miR-663a
- hsa-miR-6726-5p
- hsa-miR-6770-3p
- hsa-miR-6777-5p
- hsa-miR-6784-5p
- hsa-miR-6785-5p
- hsa-miR-6787-5p
- hsa-miR-6825-5p
- hsa-miR-6851-3p
- hsa-miR-6870-5p
- hsa-miR-6883-5p
- hsa-miR-6889-5p
- hsa-miR-7111-5p
- hsa-miR-7155-5p
- hsa-miR-7160-3p
- hsa-miR-8072
- hsa-miR-8089
- hsa-miR-920
- hsa-miR-939-5p

microRNA set: polyspecific organic cation:proton antiporter activity (GO:0140968)
